# Facial erythema

Organism: Homo sapiens
Source: DisGeNET, all sources
Class: Finding

Score 0.1 to 0.3 (6):
RHOH, KCNQ2, AIP, USP8, ADGRE2, MBTPS2

UMLS: C0239488
